abnormal mitotic DNA replication
Schizosaccharomyces pombe, PomBase single-locus phenotype annotations

A cellular process phenotype in which DNA replication is abnormal in the vegetative growth phase of the life cycle.

Identifier: FYPO:0001343
Synonyms: abnormal DNA replication during mitotic cell cycle; abnormal DNA replication during vegetative growth; abnormal DNA-dependent DNA replication during vegetative growth
Parent terms: is a abnormal DNA replication; is a DNA metabolism phenotype during vegetative growth
Child terms with annotated genes: abnormal mitotic DNA replication initiation (17); decreased rate of DNA replication during vegetative growth (7); decreased DNA synthesis involved in mitotic DNA replication (3); decreased replication fork stalling during cellular response to DNA damage (1); abnormal mitotic DNA replication elongation (8); decreased mitotic DNA replication at telomere (1); decreased mitotic DNA replication at rDNA (1); increased ribonucleotide incorporation into DNA (4)

Genes whose perturbation gives this phenotype (17):
- orc5 (origin recognition complex subunit Orc5): orc5-H19 (amino_acid_mutation, Not assayed or wild type, gel electrophoresis) PMID:18414064
- orc1 (origin recognition complex subunit Orc1): orp1-4 (unknown, Not assayed or wild type, gel electrophoresis) PMID:8895665; orc1delta (deletion, Flow cytometry data) PMID:8618924
- cdc45 (DNA replication pre-initiation complex subunit Cdc45): sna41-912 (unknown, Not assayed or wild type, Flow cytometry data) PMID:9619628
- hsk1 (Dbf4(Dfp1)-dependent protein kinase Hsk1): hsk1-1312 (amino_acid_mutation, Not assayed or wild type, Flow cytometry data) PMID:11027263
- pcn1 (DNA polymerase delta processivity factor): pcn1-3 (amino_acid_mutation, Not assayed or wild type, gel electrophoresis) PMID:9563836; pcn1::ura4+ (disruption, Null, gel electrophoresis) PMID:1361173; pcn1-K164R (amino_acid_mutation, Not assayed or wild type, microscopy) PMID:28481910
- dna2 (DNA replication endonuclease-helicase Dna2): dna2-C2 (amino_acid_mutation, Not assayed or wild type, gel electrophoresis) PMID:10880469
- psf1 (GINS complex subunit Psf1): psf1-HBD (fusion_or_chimera, Not assayed or wild type, Flow cytometry data) PMID:19109429
- mcm6 (MCM DNA helicase complex subunit Mcm6): mis5-268 (unknown, Flow cytometry data) PMID:7865880
- drc1 (DNA replication preinitiation complex assembly protein): drc1-2 (unknown, Flow cytometry data) PMID:11937031; drc1-1 (unknown, Flow cytometry data) PMID:11937031
- mcm2 (MCM DNA helicase complex subunit Mcm2): nda1-KM376 (unknown, Not assayed or wild type, Flow cytometry data) PMID:8298187; nda1-KM376 (unknown, Not assayed or wild type, gel electrophoresis) PMID:8838655
- cdc20 (DNA polymerase epsilon catalytic subunit Cdc20): cdc20-P7 (unknown, Not assayed or wild type, gel electrophoresis) PMID:9356477; cdc20-P7 (unknown, reporter gene assay) PMID:21725325
- rfc3 (DNA replication factor C complex subunit Rfc3): rfc3-1 (amino_acid_mutation, Not assayed or wild type, gel electrophoresis) PMID:10588638
- mcm4 (MCM DNA helicase complex subunit Mcm4): mcm4delta (deletion, Flow cytometry data) PMID:8631307
- mcm5 (MCM DNA helicase complex subunit Mcm5): nda4-108 (amino_acid_mutation, Not assayed or wild type, gel electrophoresis) PMID:8838655; nda4-107 (unknown, Flow cytometry data) PMID:8298187
- cdc18 (MCM loader): cdc18-K46 (unknown, Not assayed or wild type, gel electrophoresis) PMID:7916658; cdc18-DEAD (amino_acid_mutation, Not assayed or wild type, gel electrophoresis) PMID:10101168; cdc18-K205A (amino_acid_mutation, Not assayed or wild type, gel electrophoresis) PMID:10101168
- stn1 (telomere cap complex subunit Stn1): stn1-226 (amino_acid_mutation, Not assayed or wild type, gel electrophoresis) PMID:29774234
- cdc24 (DNA replication protein Cdc24): cdc24-M38 (partial_amino_acid_deletion, Not assayed or wild type, gel electrophoresis) PMID:9891039

Further genes annotated to more specific terms (26):
cds1, cdc6, rum1, bub1, pfh1, mrc1, poz1, cdc27, cdt2, rap1, ssu72, wee1, rad3, pol1, htb1, cdc1, rhp18, ssb1, taz1, cdc23, rnh201, rif1, set2, sld3, hpz1,
cdc2
